Disease: brain small vessel disease 1
Species: Rattus norvegicus
Database: Rat Genome Database disease ontology annotations
Description: A brain small vessel disease that is characterized by fragile small blood vessels in the brain, leukoencephalopathy, increased risk of stroke, seizure and migraine and in some cases Axenfeld-Riegar anomaly that has material basis in autosomal dominant inheritance of heterozygous mutation in the collagen type IV alpha 1 chain gene (COL4A1) on chromosome 13q34.
Identifier: DOID:0090125
Synonyms: autosomal dominant retinal arteriolar tortuosity, infantile hemiparesis, and leukencephalopathy; brain small vessel disease 1 with or without ocular anomalies; brain small vessel disease with Axenfeld-Riegar anomaly; brain small vessel disease with Axenfeld-Rieger anomaly; brain small vessel disease with hemorrhage; brain small vessel disease with or without ocular anomalies
Parent terms: is a autosomal dominant disease; is a brain small vessel disease; is a Retinal Hemorrhage; is a Leukoencephalopathies
Evidence codes: ISO sequence orthology; ISS sequence or structural similarity

Genes annotated directly (2):
- Col4a1 (collagen type IV alpha 1 chain): ISO from OMIM; ISO from ClinVar PMID:10713126; ISO from ClinVar PMID:15905400; 1 more
- Kat6b (lysine acetyltransferase 6B): ISO from ClinVar PMID:25741868
